Organism: Sus scrofa
Source: Gene Ontology annotations
Aspect: biological process
Evidence codes: IEA electronic annotation

Genes annotated directly (1):
- SYNJ1 (synaptojanin 1): involved in, IEA

GO term: phosphatidylinositol catabolic process
The chemical reactions and pathways resulting in the breakdown of phosphatidylinositol, any glycophospholipid with its sn-glycerol 3-phosphate residue is esterified to the 1-hydroxyl group of 1D-myo-inositol.
Identifier: GO:0031161
Synonyms: phosphatidylinositol breakdown; phosphatidylinositol catabolism; phosphatidylinositol degradation; PtdIns catabolic process; PtdIns catabolism
Parent terms: is a glycerophospholipid catabolic process; is a phosphatidylinositol metabolic process
